Curated Gene Ontology annotations of one organism
Evidence codes: ISS sequence or structural similarity

cytoplasm (cellular component, GO:0005737)
- rps13 (Small ribosomal subunit protein uS15): located in, ISS
- rps23 (Small ribosomal subunit protein uS12): located in, ISS
- rps19 (Small ribosomal subunit protein eS19): located in, ISS
- rpl24 (Large ribosomal subunit protein eL24): located in, ISS

cytosolic small ribosomal subunit (cellular component, GO:0022627)
- rps23: part of, ISS

nucleus (cellular component, GO:0005634)
- rps19: located in, ISS

rough endoplasmic reticulum (cellular component, GO:0005791)
- rps23: located in, ISS

L-lactate dehydrogenase (NAD+) activity (molecular function, GO:0004459)
- ldha (L-lactate dehydrogenase A chain): enables, ISS

structural constituent of ribosome (molecular function, GO:0003735)
- rpl24: enables, ISS

cytoplasmic translation (biological process, GO:0002181)
- rps23: involved in, ISS
- rpl24: involved in, ISS

Organism: Gillichthys mirabilis
